Organism: Caenorhabditis elegans
Source: ChIP-Atlas target genes
Method: ChIP-seq peaks within 1 kb of the transcription start site, averaged over public experiments; at most 1,000 genes are listed

Genes ranked by mean peak score (205):
frm-5.2, egas-1, srt-28, C24B9.3, Y57G11C.8, C55C3.8, tyr-5, C26H9A.3, Y80D4G.2, srv-21, snf-7, F39E9.14, clec-9, Y71A12B.12, Y62E10A.3, srd-43, trf-2, clc-23, sre-47, cdk-14, Y57G11C.1130, C43G2.3, srz-32, C03B1.10, dpm-1,
fbxo-11.2, Y71F9AR.2, R12A1.3, srh-246, Y8A9A.2, Y47H10A.4, fbxa-75, ZK1053.2, atx-2, ecps-1, Y51B9A.5, his-68, his-67, alg-5, ugt-24, C49A9.6, K08D8.6, serp-1.1, clec-47, K08D8.1, ZC123.1, his-66, his-65, his-58, his-57,
his-47, rpl-3, cyp-31A2, rpl-15, K11H12.8, K11H12.1, C53C11.4, hsp-3, tasp-1, rnf-113, K01G5.10, act-4, his-4, his-3, egg-5, sre-1, B0495.9, his-48, sto-4, W02D3.4, W02D3.13, his-32, his-31, bris-1, ZK1248.17,
K10C9.4, fld-1, dnj-29, ndua-2, K08E7.8, ftt-2, nrde-2, atad-3, rgs-8.2, rgs-8.1, mrps-28, his-62, his-61, C15H9.5, spcs-3, efa-6, K12H4.5, C06A6.2, rnf-121, C16C10.4, srw-82, mlcd-1, mvk-1, T13G4.4, sdz-19,
sms-3, spe-48, spgt-1, sre-23, scl-20, rpl-35, vps-25, rps-28, Y41D4B.4, cox-5B, F54B11.11, mdt-26, unc-89, panl-2, plrg-1, B0284.3, snt-5, clec-223, sec-15, C28G1.2, cka-2, mpk-2, spat-3, Y1A5A.1, C36E8.6,
ears-2, Y105C5A.10, uncp-18, eelo-2, H41C03.3, klp-6, his-54, his-53, his-52, his-51, his-22, his-21, his-20, his-19, set-25, his-44, his-43, his-16, his-15, his-12, his-11, Y39E4B.6, bet-2, Y18D10A.4, K12H4.3,
srx-115, dmd-9, F44E7.4, vps-39, rps-3A, ifet-1, F13C5.2, tba-1, smrn-1, puf-9, his-60, his-59, cnk-1, atat-2, gcy-33, cfim-2, cpr-9, hsp-60, Y22D7AL.10, mec-6, his-18, his-17, frpr-13, T24B8.3, W01D2.3,
rab-19, Y62E10A.23, Y62E10A.20, tba-7, ift-43, fut-3, K05C4.7, unc-82, dpy-23, his-64, his-63, algn-5, Y45G5AM.9, sec-61.G, F32D8.13, his-6, his-5, Y39B6A.43, str-52, srbc-20, sas-5, piit-1, cdc-48.1, ins-39, his-50,
his-49, his-28, his-27, K06C4.1, F07B7.8

Factor: ztf-11 (Zinc finger protein ztf-11)
